Organism: Dictyostelium discoideum
Source: Gene Ontology annotations
Aspect: molecular function
Evidence codes: IBA biological aspect of ancestor; IEA electronic annotation

Genes annotated directly (1):
- acy1 (N-acyl-L-amino-acid amidohydrolase): enables, IEA; IBA

GO term: aminoacylase activity
Catalysis of the reaction: an N-acyl-L-amino acid + H2O = a carboxylate + an L-amino acid.
Identifier: GO:0004046
Parent terms: is a hydrolase activity, acting on carbon-nitrogen (but not peptide) bonds, in linear amides
